Organism: Homo sapiens
Source: DIANA-TarBase v9

Targets supported by HITS-CLIP (65):
- PRKDC (protein kinase, DNA-activated, catalytic subunit)
- FUS (FUS DNA/RNA binding protein)
- PCSK1 (proprotein convertase subtilisin/kexin type 1)
- ENSG00000285953
- ERLIN2 (ER lipid raft associated 2)
- SLC25A40 (solute carrier family 25 member 40)
- NR3C2 (nuclear receptor subfamily 3 group C member 2)
- PTPRK (protein tyrosine phosphatase receptor type K)
- KLHL23 (kelch like family member 23)
- KPNA4 (karyopherin subunit alpha 4)
- PSD3 (pleckstrin and Sec7 domain containing 3)
- ADAM22 (ADAM metallopeptidase domain 22)
- MYCBP2 (MYC binding protein 2)
- RASGRF1 (Ras protein specific guanine nucleotide releasing factor 1)
- SLC35F5 (solute carrier family 35 member F5)
- PIK3CA (phosphatidylinositol-4,5-bisphosphate 3-kinase catalytic subunit alpha)
- GLS (glutaminase)
- DLG1 (discs large MAGUK scaffold protein 1)
- PIKFYVE (phosphoinositide kinase, FYVE-type zinc finger containing)
- HCN1 (hyperpolarization activated cyclic nucleotide gated potassium channel 1)
- SMARCA2 (SWI/SNF related BAF chromatin remodeling complex subunit ATPase 2)
- SF3B3 (splicing factor 3b subunit 3)
- LDHA (lactate dehydrogenase A)
- CPEB4 (cytoplasmic polyadenylation element binding protein 4)
- PTPRF (protein tyrosine phosphatase receptor type F)
- GLO1 (glyoxalase I)
- KRIT1 (KRIT1 ankyrin repeat containing)
- WBP4 (WW domain binding protein 4)
- ATP5F1E (ATP synthase F1 subunit epsilon)
- MARCHF6 (membrane associated ring-CH-type finger 6)
- RMND5A (required for meiotic nuclear division 5 homolog A)
- RALGAPA1 (Ral GTPase activating protein catalytic subunit alpha 1)
- SLC43A2 (solute carrier family 43 member 2)
- ENSG00000289027
- FUBP1 (far upstream element binding protein 1)
- BLTP1 (bridge-like lipid transfer protein family member 1)
- GRIA2 (glutamate ionotropic receptor AMPA type subunit 2)
- ICAM5 (intercellular adhesion molecule 5)
- GMFB (glia maturation factor beta)
- MAP2 (microtubule associated protein 2)
- SEH1L (SEH1 like nucleoporin)
- PPM1K (protein phosphatase, Mg2+/Mn2+ dependent 1K)
- SNU13 (small nuclear ribonucleoprotein 13)
- SORT1 (sortilin 1)
- LRP1 (LDL receptor related protein 1)
- RMI1 (RecQ mediated genome instability 1)
- ANK3 (ankyrin 3)
- PCDH9 (protocadherin 9)
- LRP2 (LDL receptor related protein 2)
- NUMA1 (nuclear mitotic apparatus protein 1)
- ACTR2 (actin related protein 2)
- FBXO33 (F-box protein 33)
- PREPL (prolyl endopeptidase like)
- PHF20L1 (PHD finger protein 20 like 1)
- SLC1A3 (solute carrier family 1 member 3)
- CD200 (CD200 molecule)
- RHOA (ras homolog family member A)
- PAQR8 (progestin and adipoQ receptor family member 8)
- USP4 (ubiquitin specific peptidase 4)
- SDHB (succinate dehydrogenase complex iron sulfur subunit B)
- CBX5 (chromobox 5)
- HNRNPLL (heterogeneous nuclear ribonucleoprotein L like)
- RBIS (ribosomal biogenesis factor)
- CHD6 (chromodomain helicase DNA binding protein 6)
- STRN3 (striatin 3)

Targets supported by PAR-CLIP (60):
- CSE1L (chromosome segregation 1 like)
- MT-CO2 (mitochondrially encoded cytochrome c oxidase II)
- COG8 (component of oligomeric golgi complex 8)
- MYO10 (myosin X)
- TUFM (Tu translation elongation factor, mitochondrial)
- QSER1 (glutamine and serine rich 1)
- ZNF100 (zinc finger protein 100)
- DDIT4 (DNA damage inducible transcript 4)
- UCK2 (uridine-cytidine kinase 2)
- DIP2A (DIP2 acetate--CoA ligase A)
- DYRK1A (dual specificity tyrosine phosphorylation regulated kinase 1A)
- ETFA (electron transfer flavoprotein subunit alpha)
- MICAL3 (microtubule associated monooxygenase, calponin and LIM domain containing 3)
- MMP15 (matrix metallopeptidase 15)
- BYSL (bystin like)
- MYCN (MYCN proto-oncogene, bHLH transcription factor)
- MSH6 (mutS homolog 6)
- FIGN (fidgetin, microtubule severing factor)
- FBXO45 (F-box protein 45)
- AARS1 (alanyl-tRNA synthetase 1)
- CPEB2 (cytoplasmic polyadenylation element binding protein 2)
- RAB5A (RAB5A, member RAS oncogene family)
- BCL9 (BCL9 transcription coactivator)
- TJP1 (tight junction protein 1)
- RBM39 (RNA binding motif protein 39)
- ESCO2 (establishment of sister chromatid cohesion N-acetyltransferase 2)
- RTL10 (retrotransposon Gag like 10)
- ATP5F1B (ATP synthase F1 subunit beta)
- MANBA (mannosidase beta)
- ZFP36L2 (ZFP36 like 2 zinc finger CCCH-type)
- HNRNPA2B1 (heterogeneous nuclear ribonucleoprotein A2/B1)
- JMJD1C (jumonji domain containing 1C)
- DAG1 (dystroglycan 1)
- TKT (transketolase)
- YTHDF3 (YTH N6-methyladenosine RNA binding protein F3)
- ACAP1 (ArfGAP with coiled-coil, ankyrin repeat and PH domains 1)
- PTCH2 (patched 2)
- TRMT1L (tRNA methyltransferase 1L)
- RAB39B (RAB39B, member RAS oncogene family)
- PRKRA (protein activator of interferon induced protein kinase EIF2AK2)
- AP1G1 (adaptor related protein complex 1 subunit gamma 1)
- ANK2 (ankyrin 2)
- TRIM71 (tripartite motif containing 71)
- SLC2A1 (solute carrier family 2 member 1)
- CYP26A1 (cytochrome P450 family 26 subfamily A member 1)
- PDE2A (phosphodiesterase 2A)
- ZNF367 (zinc finger protein 367)
- TADA2B (transcriptional adaptor 2B)
- APEX1 (apurinic/apyrimidinic endodeoxyribonuclease 1)
- CARD11 (caspase recruitment domain family member 11)
- RBBP7 (RB binding protein 7, chromatin remodeling factor)
- KLF7 (KLF transcription factor 7)
- ATPAF1 (ATP synthase mitochondrial F1 complex assembly factor 1)
- COL1A2 (collagen type I alpha 2 chain)
- CCNG1 (cyclin G1)
- GIGYF1 (GRB10 interacting GYF protein 1)
- TRIM28 (tripartite motif containing 28)
- NCOR1 (nuclear receptor corepressor 1)
- LSG1 (large 60S subunit nuclear export GTPase 1)
- PHLDA1 (pleckstrin homology like domain family A member 1)

microRNA: hsa-miR-770-5p
